Organism: Homo sapiens
Source: DisGeNET, all sources
Class: Anatomical Abnormality

Score 0.3 or more (2):
FBXW11 TRAF7

Score 0.1 to 0.3 (2):
- ELN (elastin)
- TBC1D24 (TBC1 domain family member 24)

Score below 0.1, mostly text-mined (5):
- BMP4 (bone morphogenetic protein 4)
- GPC5 (glypican 5)
- GLI3 (GLI family zinc finger 3)
- IL1RAPL1 (interleukin 1 receptor accessory protein like 1)
- MIR17 (microRNA 17)

Disease: Abnormality of digit
UMLS: C3550704
